epinephrine
Homo sapiens, DSigDB

Evidence: PubChem bioassay activity

Targets (11):
- POLK (DNA polymerase kappa): Potency 1.9953 uM; Potency 2.6679 uM; Potency 7.0795 uM
- VDR (vitamin D receptor): Potency 31.6228 uM
- NFE2L2 (NFE2 like bZIP transcription factor 2): Potency 48.5577 uM
- MAPT (microtubule associated protein tau): Potency 7.9433 uM; Potency 12.5893 uM; Potency 14.1254 uM
- GAPDH (glyceraldehyde-3-phosphate dehydrogenase)
- CYP1A2 (cytochrome P450 family 1 subfamily A member 2)
- HIF1A (hypoxia inducible factor 1 subunit alpha): Potency 1.5849 uM
- MTOR (mechanistic target of rapamycin kinase): Potency 26.1216 uM
- FEN1 (flap structure-specific endonuclease 1): Potency 10.6213 uM
- DRD1 (dopamine receptor D1): Potency 0.1636 uM; Potency 2.5119 uM
- TDP1 (tyrosyl-DNA phosphodiesterase 1): Potency 8.4144 uM; Potency 11.8856 uM
